# Congenital Fibrosis of the Extraocular Muscles

Organism: Homo sapiens
Source: DisGeNET, all sources
Class: Disease or Syndrome

Score 0.3 or more (3):
TUBB3, KIF21A, TUBB2B

Score 0.1 to 0.3 (1):
- PHOX2A (paired like homeobox 2A)

Score below 0.1, mostly text-mined (9):
- KIF16B (kinesin family member 16B)
- MAP1B (microtubule associated protein 1B)
- MYF5 (myogenic factor 5)
- PAX6 (paired box 6)
- RYR1 (ryanodine receptor 1)
- ECEL1 (endothelin converting enzyme like 1)
- KANK1 (KN motif and ankyrin repeat domains 1)
- SEMA6A (semaphorin 6A)
- FRMD7 (FERM domain containing 7)

UMLS: C1302995
